abnormal Peyer's patch germinal center morphology
Mus musculus, Mouse Genome Informatics, Mammalian Phenotype annotations of single-gene genotypes

any structural anomaly of the area of the Peyer's patch where B cells proliferate and differentiate into plasma cells

Identifier: MP:0002391
Synonyms: abnormal Peyer's patch germinal centre morphology
Parent terms: is a abnormal Peyer's patch follicle morphology

Genes whose perturbation gives this phenotype (20):
- Stk4 (serine/threonine kinase 4): Stk4<tm1.1Kina>/Stk4<tm1.1Kina> PMID:19339990
- Icos (inducible T cell co-stimulator): Icos<tm1Mak>/Icos<tm1Mak> PMID:19915142; Icos<tm1Tkan>/Icos<tm1Tkan> PMID:12853164; Icos<tm1.1Wks>/Icos<tm1.1Wks> PMID:19915142
- Cacnb4 (calcium channel, voltage-dependent, beta 4 subunit): Cacnb4<lh>/Cacnb4<lh> PMID:5037658
- Foxn1 (forkhead box N1): Foxn1<nu-str>/Foxn1<nu-str>; Foxn1<nu>/Foxn1<nu> PMID:5784127
- Ptpn22 (protein tyrosine phosphatase, non-receptor type 22 (lymphoid)): Ptpn22<tm1Achn>/Ptpn22<tm1Achn> PMID:14752163; Ptpn22<tm2Achn>/Ptpn22<tm2Achn> PMID:14752163
- Cyld (CYLD lysine 63 deubiquitinase): Cyld<tm1.1Awai>/Cyld<tm1.1Awai> PMID:17923499
- Aicda (activation-induced cytidine deaminase): Aicda<em1Jaych>/Aicda<em1Jaych> PMID:33098766
- Nfkb1 (nuclear factor of kappa light polypeptide gene enhancer in B cells 1, p105): Nfkb1<tm1Bal>/Nfkb1<tm1Bal> PMID:12055593
- Bcl6 (B cell leukemia/lymphoma 6): Bcl6<tm1Rdf>/Bcl6<tm1Rdf> PMID:9171827; Bcl6<tm2Rdf>/Bcl6<tm2Rdf> PMID:9171827; Bcl6<tm1.1Meln>/Bcl6<tm1.1Meln> PMID:23455674
- Mir155 (microRNA 155): Mir155<tm1Rsky>/Mir155<tm1Rsky> PMID:17463289
- Ccr6 (C-C motif chemokine receptor 6): Ccr6<tm1Lira>/Ccr6<tm1Lira> PMID:10843382
- Nfkb2 (nuclear factor of kappa light polypeptide gene enhancer in B cells 2, p49/p100): Nfkb2<tm1Rsch>/Nfkb2<tm1Rsch> PMID:12055593
- Pik3cd (phosphatidylinositol-4,5-bisphosphate 3-kinase catalytic subunit delta): Pik3cd<tm1.1Bvan>/Pik3cd<tm1.1Bvan> PMID:12130661
- Prkcd (protein kinase C, delta): Prkcd<tm1Kin>/Prkcd<tm1Kin> PMID:11976687
- Bcl3 (B cell leukemia/lymphoma 3): Bcl3<tm1Rie>/Bcl3<tm1Rie> PMID:12055593
- Igh (immunoglobulin heavy chain complex): Igh<tm5.1Cgn>/Igh<tm5.1Cgn> PMID:14758357
- Tgfb1 (transforming growth factor, beta 1): Tgfb1<tm1Doe>/Tgfb1<tm1Doe> PMID:1436033
- Pou2af1 (POU domain, class 2, associating factor 1): Pou2af1<tm1Rgr>/Pou2af1<tm1Rgr> PMID:8849728
- Igkc (immunoglobulin kappa constant): Igkc<tm1Bgmn>/Igkc<tm1Bgmn> PMID:7664778
- Tnf (tumor necrosis factor): Tnf<tm1Ljo>/Tnf<tm1Ljo> PMID:15832287; Tnf<tm1Sek>/Tnf<tm1Sek> PMID:9426403; Tnf<tm1Gkl>/Tnf<tm1Gkl> PMID:16751399
